GO term: regulation of termination of DNA-templated transcription
Species: Arabidopsis thaliana
Database: Gene Ontology annotations
Description: Any process that modulates the frequency, rate, extent, or location of DNA-templated transcription termination, the process in which transcription is completed; the formation of phosphodiester bonds ceases, the RNA-DNA hybrid dissociates, and RNA polymerase releases the DNA.
Identifier: GO:0031554
Synonyms: regulation of DNA-dependent transcription, termination; regulation of DNA-templated transcription, termination; regulation of transcription termination, DNA-dependent
Parent terms: is a regulation of protein-containing complex disassembly; is a regulation of RNA biosynthetic process
Regulates: regulates DNA-templated transcription termination
Child terms with annotated genes: negative regulation of termination of DNA-templated transcription (1)
Aspect: biological process
Evidence codes: IDA direct assay

Genes annotated directly (1):
- AT2G22370 (mediator of RNA polymerase II transcription subunit): involved in, IDA PMID:24451981

Further genes annotated to more specific terms (1):
- GR-RBP2 (glycine-rich RNA-binding protein 2)
